# chr21 8205315 8250827

Organism: Homo sapiens
Source: miEAA, miRBase Cluster precursor

microRNAs (4):
hsa-mir-10401, hsa-mir-3648-1, hsa-mir-6724-1, hsa-mir-6724-2
